GO term: lipoprotein lipase activity
Species: Homo sapiens
Database: Gene Ontology annotations
Description: Catalysis of the reaction: triacylglycerol + H2O = diacylglycerol + a carboxylate, where the triacylglycerol is part of a lipoprotein. May also hydrolyze diacylglycerol and phospholipids present in lipoproteins.
Identifier: GO:0004465
Parent terms: is a triacylglycerol lipase activity
Aspect: molecular function
Evidence codes: IBA biological aspect of ancestor; IDA direct assay; IEA electronic annotation; IMP mutant phenotype; ISS sequence or structural similarity; TAS traceable author statement

Genes annotated directly (2):
- LIPG (lipase G, endothelial type): enables, IEA; IBA
- LPL (lipoprotein lipase): enables, IDA PMID:11342582; IDA PMID:2110364; IDA PMID:2340307; IMP (occurs in macrophage) PMID:25149060; 6 more

Genes annotated directly: enables, IBA (6):
- DAGLA (diacylglycerol lipase alpha)
- LIPC (lipase C, hepatic type)
- PNLIP (pancreatic lipase)
- PNLIPRP1 (pancreatic lipase related protein 1)
- PNLIPRP2 (pancreatic lipase related protein 2 (gene/pseudogene))
- PNLIPRP3 (pancreatic lipase related protein 3)

Genes annotated directly: enables, TAS (5):
PNPLA3 PNPLA2 LIPK LIPN LIPM

Complexes and other annotated entities (1):
- LPL-GPIHBP1 triglyceride-rich lipoprotein processing complex: enables, IDA PMID:30559189
